Organism: Homo sapiens
Source: Enrichr library Rare Diseases AutoRIF ARCHS4 Predictions
Set type: genes associated with a disease
Resource: https://amp.pharm.mssm.edu/geneshot/

Genes (200):
TMBIM1, CTSD, SPR, SND1, NOMO2, PPIB, CANX, PVR, COPB2, TRIP10, FUCA2, OSGIN1, CCT3, PGD, GSTO1, KDELR2, LRRC59, NCEH1, TPD52L2, ATP6V1E1, PTPN1, SQSTM1, PDIA6, IER3, PHB1,
EPOP, HEXB, PFKP, LSM12, LAMP2, ATP5F1B, IRAK1, LCN2, SRPRB, LGALS3BP, HSPD1, TRAP1, NOP14, AL109923.1, MYO1E, EIF2S1, HDLBP, KARS1, CDKN1A, FTH1, LAP3, SLCO4A1, SHMT2, TK1, EPRS1,
TUBG1, HK2, CD40, MDH2, STIP1, PSMD2, XPOT, SMG5, LTAP1, PKM, TUFM, TPI1, PDIA4, MSC, TGFA, ACSL4, TRIM26, TMEM51, DDOST, PSMA5, BATF2, YARS1, SEC61A1, NARS1, CCT5,
MARS1, ETF1, AIFM2, EIF6, LARP4B, SAT1, LDHA, RPN1, ICAM1, IARS1, PLAUR, PSMB3, BCAP31, LMAN1, ATF4, EIF3B, NOC2L, CERS2, SRPRA, COPG1, COPA, TMED5, SLC25A5, CSTB, PIM3,
MTHFD2, P4HB, APOL2, COASY, CCT7, SLC4A2, ZDHHC5, NFKB2, MYBBP1A, SQOR, PGK1, GART, NINJ1, CD44, ANXA5, ALAS1, LONP1, RAB20, PSMC2, S100A11, TMBIM6, CD63, ENO1, PRB1, VDAC1,
GM2A, CTSL, SLC1A5, ANXA2, SDHB, TNFSF9, SEC13, GSR, GALE, SLC16A3, GRN, AK2, TARS1, MRPL37, TXLNA, STT3A, RPN2, RP11-468E2.1, HSPA9, SPHK1, HEXA, AHCY, TRIM25, HTATIP2, NOMO1,
CTSB, GAPDH, IARS2, WARS1, TRIB3, ALDOA, GLE1, ADRM1, CTSZ, SRXN1, CTSA, HAX1, PYCR1, PES1, PLEKHB2, EIF3I, NSUN2, GBA1, UBC, PRDX1, PGAM1, TMED2, GHITM, NUP188, PPIF,
SURF4, FTL, PDXK, TM9SF4, AARS1, CCDC47, HM13, MLX, SLC3A2, SLC39A7, GARS1, TWF1, CTTN, PLOD1, ARF1, SLC43A3, ASNS, PRELID3B, PSMB4, TNIP1, SDC4, CSNK2B, MOV10, ARF4, COLGALT1

Gene set: Trypanosomiasis Human East-African
